Set: CREST Syndrome
Species: Homo sapiens
Database: Enrichr library DisGeNET
Set type: genes associated with a disease
Resource: https://www.disgenet.org

Genes (32):
- C1QB (complement C1q B chain)
- C1QC (complement C1q C chain)
- CAV1 (caveolin 1)
- CCL18 (C-C motif chemokine ligand 18)
- CCN2 (cellular communication network factor 2)
- CCR1 (C-C motif chemokine receptor 1)
- CCR6 (C-C motif chemokine receptor 6)
- CTSV (cathepsin V)
- DNAJB1 (DnaJ heat shock protein family (Hsp40) member B1)
- FAS (Fas cell surface death receptor)
- FYN (FYN proto-oncogene, Src family tyrosine kinase)
- GADD45A (growth arrest and DNA damage inducible alpha)
- GRB10 (growth factor receptor bound protein 10)
- HLA-B (major histocompatibility complex, class I, B)
- HLA-DRB1 (major histocompatibility complex, class II, DR beta 1)
- HMGB1 (high mobility group box 1)
- HSP90B2P (heat shock protein 90 beta family member 2, pseudogene)
- IFI16 (interferon gamma inducible protein 16)
- IL10 (interleukin 10)
- IL13 (interleukin 13)
- IL2 (interleukin 2)
- IL6 (interleukin 6)
- IRF5 (interferon regulatory factor 5)
- IRF8 (interferon regulatory factor 8)
- JAK2 (Janus kinase 2)
- KIAA0319L (KIAA0319 like)
- MITF (melanocyte inducing transcription factor)
- MRC1 (mannose receptor C-type 1)
- PAH (phenylalanine hydroxylase)
- SOX10 (SRY-box transcription factor 10)
- SOX5 (SRY-box transcription factor 5)
- TIMP1 (TIMP metallopeptidase inhibitor 1)
